Organism: Homo sapiens
Source: Enrichr library lncHUB lncRNA Co-Expression
Set type: genes whose expression correlates most with the named gene across public RNA-seq samples
Resource: https://amp.pharm.mssm.edu/lnchub/

Genes (100):
- AGAP5 (ArfGAP with GTPase domain, ankyrin repeat and PH domain 5)
- ATXN2 (ataxin 2)
- B3GALT1 (beta-1,3-galactosyltransferase 1)
- B4GALT6 (beta-1,4-galactosyltransferase 6)
- BOD1L1 (biorientation of chromosomes in cell division 1 like 1)
- BTAF1 (B-TFIID TATA-box binding protein associated factor 1)
- CARF (calcium responsive transcription factor)
- CHAD (chondroadherin)
- CRAMP1 (cramped chromatin regulator 1)
- CYB5R5 (cytochrome b5 reductase 5 (putative))
- DDX17 (DEAD-box helicase 17)
- DENND4B (DENN domain containing 4B)
- DIDO1 (death inducer-obliterator 1)
- DIP2A (DIP2 acetate--CoA ligase A)
- DISC1 (DISC1 scaffold protein)
- DNAH1 (dynein axonemal heavy chain 1)
- DNAJC27 (DnaJ heat shock protein family (Hsp40) member C27)
- DPY19L3 (dpy-19 like C-mannosyltransferase 3)
- EP400 (E1A binding protein p400)
- FAN1 (FANCD2 and FANCI associated nuclease 1)
- GNG7 (G protein subunit gamma 7)
- GPATCH8 (G-patch domain containing 8)
- HEATR5B (HEAT repeat containing 5B)
- HECTD4 (HECT domain E3 ubiquitin protein ligase 4)
- HERC2 (HECT and RLD domain containing E3 ubiquitin protein ligase 2)
- ITIH5 (inter-alpha-trypsin inhibitor heavy chain 5)
- ITIH6 (inter-alpha-trypsin inhibitor heavy chain family member 6)
- KANSL1 (KAT8 regulatory NSL complex subunit 1)
- KCNF1 (potassium voltage-gated channel modifier subfamily F member 1)
- KMT2D (lysine methyltransferase 2D)
- KRABD2 (KRAB domain containing 2)
- L3MBTL1 (L3MBTL histone methyl-lysine binding protein 1)
- LANCL2 (LanC like glutathione S-transferase 2)
- LENG8 (leukocyte receptor cluster member 8)
- LRRC37A (leucine rich repeat containing 37A)
- LRRC37B (leucine rich repeat containing 37B)
- MADD (MAP kinase activating death domain)
- MAN2A2 (mannosidase alpha class 2A member 2)
- MAT2A (methionine adenosyltransferase 2A)
- MAU2 (MAU2 sister chromatid cohesion factor)
- MAVS (mitochondrial antiviral signaling protein)
- MBLAC2 (metallo-beta-lactamase domain containing 2)
- MECP2 (methyl-CpG binding protein 2)
- NKTR (natural killer cell triggering receptor)
- NPIPA1 (nuclear pore complex interacting protein family member A1)
- NPIPB8 (nuclear pore complex interacting protein family member B8)
- NR2C2 (nuclear receptor subfamily 2 group C member 2)
- OGT (O-linked N-acetylglucosamine (GlcNAc) transferase)
- OR2V2 (olfactory receptor family 2 subfamily V member 2)
- PCMTD2 (protein-L-isoaspartate (D-aspartate) O-methyltransferase domain containing 2)
- PGBD4 (piggyBac transposable element derived 4)
- PIKFYVE (phosphoinositide kinase, FYVE-type zinc finger containing)
- PKD1 (polycystin 1, transient receptor potential channel interacting)
- PKD2L2 (polycystin 2 like 2, transient receptor potential cation channel)
- PLEKHM3 (pleckstrin homology domain containing M3)
- POLR1B (RNA polymerase I subunit B)
- RAD54L2 (RAD54 like 2)
- RBM33 (RNA binding motif protein 33)
- RBM5 (RNA binding motif protein 5)
- RNF157 (ring finger protein 157)
- RSKR (ribosomal protein S6 kinase related)
- SLC35E2A (solute carrier family 35 member E2A (pseudogene))
- SMARCC2 (SWI/SNF related BAF chromatin remodeling complex subunit C2)
- SON (SON DNA and RNA binding protein)
- SRRM2 (serine/arginine repetitive matrix 2)
- ST8SIA5 (ST8 alpha-N-acetyl-neuraminide alpha-2,8-sialyltransferase 5)
- SUGP2 (SURP and G-patch domain containing 2)
- TAS2R10 (taste 2 receptor member 10)
- TAS2R5 (taste 2 receptor member 5)
- TEX52 (testis expressed 52)
- TP53BP1 (tumor protein p53 binding protein 1)
- TSC1 (TSC complex subunit 1)
- TSSK4 (testis specific serine kinase 4)
- TTBK2 (tau tubulin kinase 2)
- TUBGCP4 (tubulin gamma complex component 4)
- UVSSA (UV stimulated scaffold protein A)
- VN1R1 (vomeronasal 1 receptor 1)
- WDR35 (WD repeat domain 35)
- XYLT1 (xylosyltransferase 1)
- ZBTB40 (zinc finger and BTB domain containing 40)
- ZKSCAN8 (zinc finger with KRAB and SCAN domains 8)
- ZNF142 (zinc finger protein 142)
- ZNF169 (zinc finger protein 169)
- ZNF221 (zinc finger protein 221)
- ZNF236 (zinc finger protein 236)
- ZNF333 (zinc finger protein 333)
- ZNF417 (zinc finger protein 417)
- ZNF445 (zinc finger protein 445)
- ZNF491 (zinc finger protein 491)
- ZNF510 (zinc finger protein 510)
- ZNF559-ZNF177 (ZNF559-ZNF177 readthrough)
- ZNF609 (zinc finger protein 609)
- ZNF621 (zinc finger protein 621)
- ZNF70 (zinc finger protein 70)
- ZNF708 (zinc finger protein 708)
- ZNF780B (zinc finger protein 780B)
- ZNF8 (zinc finger protein 8)
- ZNF852 (zinc finger protein 852)
- ZSCAN29 (zinc finger and SCAN domain containing 29)
- ZSCAN30 (zinc finger and SCAN domain containing 30)

Gene set: LINC00266-1
